microbody
Homo sapiens, Harmonizome dataset COMPARTMENTS Text-mining Protein Localization Evidence Scores

Cytoplasmic organelles, spherical or oval in shape, that are bounded by a single membrane and contain oxidative enzymes, especially those utilizing hydrogen peroxide (H2O2). (Gene Ontology, GO_0042579)

Set type: cellular component
Association: protein-cellular component associations from automated text-mining of biomedical literature
Measurement: association by text-mining

Genes (581):
PPARA, CAT, PPARG, PPARD, AGXT, ACOX1, SLC25A17, GNPAT, DAO, ABCD1, CRAT, PEX14, HSD17B4, HAO2, HAO1, EHHADH, SCP2, PEX1, ACAA1, PEX6, PEX2, ABCD3, ABCD2, ACOX3, PEX19,
PEX3, INS, ACOX2, PEX16, MDH1, MDH2, PEX5, PEX12, AMACR, PHYH, RXRA, FASN, PEX13, GOT2, SLC27A2, PIPOX, DECR1, SOD2, SCD, PEX26, SREBF1, GPX1, GPX5, PEX7, PEX10,
GPX4, LEP, LPL, ACAT1, DDO, ACAA2, EPHX2, CD36, PEX11B, ECI2, UCP2, PMVK, BAAT, POLK, HACL1, CYP4A11, SCARB1, PTGS2, NR1H4, MVK, CSTB, HADH, GSTA3, UCP1, GSTA1,
GSTA4, GSTA2, CPT1A, PAOX, ABCD4, CYP4A22, ECHS1, ACOT8, FABP4, G6PD, SCARB2, FADS1, GSR, FADS2, PEX5L, NR1H3, TNF, HADHA, PRDX5, ELOVL1, ACAT2, NR1I3, CS, UCP3, ACADSB,
DNM1L, EXOSC4, PEX11A, ACADL, ACADM, ACP3, LIPE, ACADVL, ECH1, CYP2E1, HMGCR, APOC3, COASY, ECI1, ALB, ACMSD, ACOT4, CYP2B6, IDH2, ABCA1, GRHPR, KLK15, CFB, CHKB, ACSL1,
PPARGC1A, RETN, SIRT1, CYP4F3, ANGPTL4, GAPDH, FDPS, CPT2, MVD, ACOT1, NR3C1, FIS1, CYP7A1, MLYCD, DR1, SERHL, TYSND1, FAR1, CROT, HSDL2, VDR, UGT1A3, EPHX1, HADHB, HMCES,
HPSE2, ALPG, ALPL, PFKM, ALPP, G6PC1, IL1B, LONP2, UGT1A5, AGPS, IL6, CEBPD, IRS1, UGT1A9, ACSS2, HSD17B1P1, FA2H, XDH, SREBF2, FAR2, ACACB, UGT1A1, NOS3, UGT1A7, SULT2A1,
UGT1A10, UGT1A4, UGT1A8, HNF4A, MOCS2, PGAM5, DHRS4, PLIN2, FDFT1, GGT1, ELOVL5, MPV17L, AHR, GSTM2, IDE, FAAH, ALLC, AKT1, DAOA, RXRB, APOE, NT5E, CYP4F2, DBI, NCOA1,
CCL2, PPIG, PLIN1, ALDH3A2, GCG, ADIPOR2, CYB5A, RARS1, FGF21, APOA1, SLC27A5, DECR2, GSTK1, ACE, MFF, NR1I2, MPV17, PRODH, GLDC, ACO2, DNAH8, POR, ACBD5, NAMPT, GPI,
VCAM1, TGFB1, GGT2P, MED1, PTGES, LDHA, ACSBG1, PKLR, ZNF202, IDH1, CCND1, UBE2H, UGT2A1, ACADS, CYP1A1, ESR1, APOB, SUOX, GCDH, HMGCLL1, GCK, PXMP4, SLC2A2, GUSB, LPA,
JUN, ACSL4, PTGDS, PNPLA8, PXT1, FOXO1, THRA, PFAS, ACOT12, CYP4B1, PTGIR, GOT1, UBE2D2, MTTP, ACACA, B3GAT2, PLAAT1, APOA2, PKM, LOX, CCDC62, INSR, LDHB, HHAT, AOX1,
FRRS1L, SLC27A1, POMC, MMP9, DNM1, NUDT7, IDI2, SHMT1, PTGR3, TXN, RBP4, ACOT2, NCOR1, HMOX1, IGF1, LGALS4, TFAM, CYP3A4, SRPK3, EXD3, RXRG, TKT, UMPS, AFP, ADIPOR1,
MARF1, FBXO8, URAD, UGT2B11, PC, QPRT, ELOVL3, ACSS1, NQO1, MID1IP1, TRIM37, NUDT12, CASP3, UGT2B10, IL4I1, UGT2B15, LDHAL6A, SHMT2, ABCG8, NR0B2, SLC27A4, PEX11G, SLC25A20, HPGDS, OTC,
LDLR, RNF138, PTGS1, CNR1, PCNA, ME2, PGLS, ABCG1, CEBPB, SLC35A2, HSPA4, ALOX15, GAPDHS, PCYT2, UGT3A2, PGK1, UGT2B7, UGT2A3, UGT3A1, ADIG, ACLY, ACSS3, PNPLA2, CCDC33, SP1,
NSL1, SMOX, PGD, ZNF746, SEMA6B, FBP1, NR2F2, KLF5, PSAT1, ARSH, SERPINE1, ISOC1, STAT3, WNT10B, UGT2B28, MAVS, MECR, LEPR, DCXR, CLPSL1, BBOX1, BAX, HMGCS2, ESRRA, FABP3,
TMEM245, ZFAND6, PTGIS, CYP19A1, ME1, ACSF2, FABP12, PRDX4, HSD17B6, USP9X, SLC2A1, GAST, FABP2, AWAT1, MGAM, CYP27A1, ULK1, DHFR, AGXT2, GIMAP1, TP53, DNAJC7, TRIM47, JADE2, KIR2DL3,
NRIP1, HK1, ESRRG, GSTP1, SOCS3, PCK2, PCK1, GPT2, MMP2, DEPP1, LPIN1, CYP8B1, NR2C1, SOAT1, TKTL2, DPP4, MLXIPL, TLR4, TTR, RUNX2, AKR1B1, CYP2C9, TPI1, AP1AR, ALDOB,
ENTPD5, MPO, ODC1, SLK, ALDH3A1, CXCL8, HRAS, MCAT, NFE2L2, HCAR2, KIR2DL1, CSN1S1, IDI1, SLC22A1, AR, RETSAT, HMGCL, ACOT7, HMX1, ALDH9A1, ENY2, HIF1A, AKR1C3, PLA2G1B, SETBP1,
RBKS, ELOVL7, TXNRD2, FFAR1, TSEN2, FOS, FGF19, G0S2, PGF, HMGCS1, CYP2A13, GPX3, PLP1, ICAM1, NELL1, ADD1, PPCS, MRPL2, DGAT1, CFD, TMLHE, FAM3A, EGFR, TCL1A, ADH5,
RIGI, IMMT, CHD9, PPP2R3B, DLK1, NADK, CYP1A2, GLIS2, IGKV1D-42, SERF1A, SERF1B, SERPINB6, COQ5, ABCG5, NOS2, PLTP, BGLAP, EDN1, CREB1, MBOAT2, A4GALT, SLC6A1, SEC16B, TTC4, DET1,
SLC38A4, TNNT3, MGST1, SEC16A, SZRD1, GNPNAT1, SRA1, SRP54, GPLD1, CHPT1, RAB18, LDHC, CEPT1, SRI, GCM1, CALML3, PGK2, GK, STIP1, UBE2S, GET4, KCNK3, SEC61A1, SSH1, GDA,
GNPDA1, SLC16A1, NBR1, ATG10, RPIA, KLRB1, SDHB, DHODH, RPL3, SLC16A7, EIF3K, PCYT1B, UPRT, UPP1, MAP9, PGM3, GLUD2, CA10, HK2, MPI, MGAT4C, GGPS1, MLST8, GRAP2, SLC35B2,
GPT, LDHAL6B, PCYT1A, ALDOC, PGAM2, AK2, UGP2, BPGM, GLUD1, PGAM1, ALDOA, FSCN1, GCNT2, WIPF2, APRT, PYGB, PYGL, TCHH, PYGM, CES1, MPG, SOCS2, TXNDC9, TAT, ATG12,
DPAGT1, PER1, PRDX6, HTRA1, CPT1C, VEGFA
